Organism: Homo sapiens
Source: Enrichr library HMDB Metabolites
Set type: enzymes and proteins linked to a metabolite
Resource: http://www.hmdb.ca/downloads

Genes (262):
AACS, AARS1, AASDHPPT, ACSL1, ACSL3, ACSL4, ACSL5, ACSL6, ACSM1, ACSS1, ACSS2, ADCY1, ADCY2, ADCY3, ADCY4, ADCY5, ADCY6, ADCY7, ADCY8, ADCY9, AMFR, APRT, ASNS, ASS1, BIRC6,
CARS2, CBL, CBLB, CBLC, CCNB1IP1, CDC34, CDS1, CDS2, CHFR, CMAS, CNOT4, COASY, COP1, DARS1, DARS2, DKFZP686D10173, DKFZP686F1612, DNTT, DUT, DZIP3, EARS2, EPRS1, FANCL, FARS2, FARSA,
FARSB, FDFT1, FDPS, FLAD1, FPGT, GARS1, GGPS1, GMPS, GUCY1A1, GUCY1A2, GUCY1B1, GUCY2C, GUCY2D, GUCY2F, HARS1, HARS2, HERC1, HERC2, HERC3, HLCS, HPRT1, HUWE1, IARS1, IARS2, ITCH,
ITPA, KARS1, LARS1, LARS2, LHPP, LIG1, LIG3, LIG4, LNX1, LOC51619, LRSAM1, MARCHF1, MARCHF10, MARCHF2, MARCHF3, MARCHF4, MARCHF5, MARCHF6, MARCHF7, MARCHF8, MARCHF9, MARS1, MARS2, MAT1A, MAT2B,
MDM2, MGRN1, MIB1, MID1, MYBBP1A, MYCBP2, MYLIP, NADSYN1, NAMPT, NARS1, NARS2, NEDD4, NEDD4L, NMNAT1, NMNAT2, NMNAT3, NPR1, NPR2, NRF1, PAPOLA, PAPOLB, PAPOLG, PAPSS1, PAPSS2, PARS2,
PCYT1A, PCYT1B, PJA1, PJA2, POLA1, POLB, POLD1, POLE, POLE2, POLE3, POLE4, POLG, POLH, POLI, POLK, POLL, POLM, POLQ, POLR1A, POLR1B, POLR1C, POLR1D, POLR1E, POLR1H, POLR2A,
POLR2B, POLR3A, POLR3D, POLR3GL, POLR3H, POLR3K, POLRMT, PPA1, PPA2, PPAT, PRKN, PRPF19, PRPS1, PRPS2, QARS, QPRT, RAD18, RARS1, RARS2, REV3L, RNF128, RNF138, RNF144B, RNF2, RNF20,
RNF25, RNF5, RNF8, RNGTT, RP11-163G10.1, RTCA, SAE1, SARS1, SARS2, SIAH1, SIAH2, SLC27A5, SMURF1, SMURF2, STUB1, SYVN1, TARS1, TARS2, TARS3, TENT4A, TERT, TOPORS, TRIM11, TRIM32, TRIM33,
TRIM5, TRIM63, TRIP12, TRIT1, TRNT1, UAP1, UBA1, UBA2, UBA3, UBA6, UBA7, UBE2A, UBE2B, UBE2C, UBE2D1, UBE2D2, UBE2D3, UBE2E1, UBE2E2, UBE2E3, UBE2F, UBE2G1, UBE2G2, UBE2H, UBE2I,
UBE2J1, UBE2J2, UBE2L3, UBE2L6, UBE2M, UBE2N, UBE2NL, UBE2O, UBE2Q1, UBE2Q2, UBE2R2, UBE2S, UBE2U, UBE2W, UBE2Z, UBE3A, UBE3B, UBE3C, UBE4A, UBE4B, UBR1, UBR2, UBR4, UBR5, UGP2,
UHRF1, UMPS, UPRT, VARS1, VARS2, WARS1, WARS2, WWP2, YARS1, YARS2, ZNRF1, ZNRF2

Gene list: Pyrophosphate (HMDB00250)
